CHONDROCYTE
Homo sapiens, Enrichr library TISSUES Curated 2025

Set type: genes or proteins expressed in a tissue or cell type
Resource: https://tissues.jensenlab.org/Search

Genes (22):
ZSCAN30, USP38, ACAN, CD109, EPYC, ITGA10, ALDH1L2, PRKCSH, CUL9, TTC19, UBE2D3, CCN2, HAPLN1, PIEZO2, NANOS2, CEP295, GREM1, ZNF511, ZNF883, CUL4B, AHCYL1, LURAP1L
